primary ciliary dyskinesia 32
Homo sapiens, GenCC gene-disease validity submissions

Identifier: MONDO:0014657

Genes (1):
- RSPH3 (radial spoke head 3): moderate (autosomal recessive, Ambry Genetics); definitive (autosomal recessive, ClinGen) PMID:16607017 PMID:23715323; strong (autosomal recessive, Labcorp Genetics (formerly Invitae)) PMID:26073779; strong (autosomal recessive, PanelApp Australia) PMID:26073779; 1 more
